# WAY-625858

Organism: Homo sapiens
Source: Probes & Drugs

Targets (10):
- FTL (ferritin light chain): biochemical pActivity 4.85
- HTT (huntingtin): biochemical pActivity 4.85
- LEF: biochemical pActivity 5.0
- LMNA (lamin A/C): biochemical pActivity 4.95
- MAPK1 (mitogen-activated protein kinase 1): biochemical pActivity 4.4
- NPC1 (NPC intracellular cholesterol transporter 1): biochemical pActivity 7.0
- RAB9A (RAB9A, member RAS oncogene family): biochemical pActivity 6.5
- RORC (RAR related orphan receptor C): biochemical pActivity 5.12
- TP53 (tumor protein p53): biochemical pActivity 4.9
- TSHR (thyroid stimulating hormone receptor): biochemical pActivity 4.8
